GO term: negative regulation of macrophage colony-stimulating factor production
Species: Rattus norvegicus
Database: Gene Ontology annotations
Description: Any process that stops, prevents or reduces the frequency, rate or extent of macrophage colony-stimulating factor production.
Identifier: GO:1901257
Synonyms: down regulation of M-CSF production; down regulation of macrophage colony-stimulating factor production; down-regulation of M-CSF production; down-regulation of macrophage colony-stimulating factor production; downregulation of M-CSF production; downregulation of macrophage colony-stimulating factor production
Parent terms: is a negative regulation of cytokine production; is a regulation of macrophage colony-stimulating factor production
Regulates: negatively regulates macrophage colony-stimulating factor production
Child terms with annotated genes: negative regulation of granulocyte colony-stimulating factor production (1)
Aspect: biological process
Evidence codes: ISO sequence orthology

Genes annotated directly (2):
- Mir128-2 (microRNA 128-2): involved in, ISO
- Mir128-1 (microRNA 128-1): involved in, ISO

Further genes annotated to more specific terms (1):
Havcr2
